sporulation efficiency: abnormal
Saccharomyces cerevisiae S288C, Saccharomyces Genome Database phenotype annotations

The percentage of diploid cells in a population that undergo meiosis and form spores under sporulation-inducing conditions.

Genes whose perturbation gives this phenotype (5):
- VPS53 (Vps53p): null, classical genetics PMID:17645731
- VPS52 (Vps52p): null, classical genetics PMID:17645731
- DNL4 (DNA ligase (ATP) DNL4): null, classical genetics PMID:9271115
- VPS51 (Vps51p): null, classical genetics PMID:17645731
- VPS54 (Vps54p): null, classical genetics PMID:17645731
